GSK1723980B
Homo sapiens, Probes & Drugs

Targets (43):
- ABL1 (ABL proto-oncogene 1, non-receptor tyrosine kinase): inhibitor; biochemical pActivity 6.52
- ABL2 (ABL proto-oncogene 2, non-receptor tyrosine kinase): inhibitor; biochemical pActivity 7.21
- ACVR1B (activin A receptor type 1B): inhibitor; biochemical pActivity 6.21
- BCR (BCR activator of RhoGEF and GTPase): inhibitor; biochemical pActivity 6.31
- BRAF (B-Raf proto-oncogene, serine/threonine kinase): inhibitor; biochemical pActivity 6.61; cellular pActivity 8.15
- BTK (Bruton tyrosine kinase): inhibitor; biochemical pActivity 5.9
- BUB1 (BUB1 mitotic checkpoint serine/threonine kinase): inhibitor; biochemical pActivity 6.72
- CDK1 (cyclin dependent kinase 1): inhibitor; biochemical pActivity 5.8
- CDK16 (cyclin dependent kinase 16): inhibitor; biochemical pActivity 6.53
- CDK17 (cyclin dependent kinase 17): inhibitor; biochemical pActivity 6.19
- CDK2 (cyclin dependent kinase 2): inhibitor; biochemical pActivity 6.21
- CDK4 (cyclin dependent kinase 4): inhibitor; biochemical pActivity 5.74
- CDK5 (cyclin dependent kinase 5): inhibitor; biochemical pActivity 6.46
- CDKL5 (cyclin dependent kinase like 5): inhibitor; biochemical pActivity 6.07
- CSK (C-terminal Src kinase): inhibitor; biochemical pActivity 7.09
- EGFR (epidermal growth factor receptor): inhibitor; biochemical pActivity 5.78
- EPHA1 (EPH receptor A1): inhibitor; biochemical pActivity 6.58
- EPHB6 (EPH receptor B6): inhibitor; biochemical pActivity 6.53
- ERN1 (endoplasmic reticulum to nucleus signaling 1): inhibitor; biochemical pActivity 5.88
- FLT4 (fms related receptor tyrosine kinase 4): inhibitor; biochemical pActivity 6.79
- FRK (fyn related Src family tyrosine kinase): inhibitor; biochemical pActivity 6.27
- FYN (FYN proto-oncogene, Src family tyrosine kinase): inhibitor; biochemical pActivity 6.56
- GAK (cyclin G associated kinase): inhibitor; biochemical pActivity 7.38
- HCK (HCK proto-oncogene, Src family tyrosine kinase): inhibitor; biochemical pActivity 6.45
- LCK (LCK proto-oncogene, Src family tyrosine kinase): inhibitor; biochemical pActivity 6.78
- LIMK1 (LIM domain kinase 1): inhibitor; biochemical pActivity 7.43
- LIMK2 (LIM domain kinase 2): inhibitor; biochemical pActivity 6.58
- LYN (LYN proto-oncogene, Src family tyrosine kinase): inhibitor; biochemical pActivity 6.66
- MAP3K11 (mitogen-activated protein kinase kinase kinase 11): inhibitor; biochemical pActivity 6.18
- MAP3K20 (mitogen-activated protein kinase kinase kinase 20): inhibitor; biochemical pActivity 6.03
- PLK4 (polo like kinase 4): inhibitor; biochemical pActivity 7.26
- PRKD2 (protein kinase D2): inhibitor; biochemical pActivity 6.83
- PRKD3 (protein kinase D3): inhibitor; biochemical pActivity 6.81
- RET (ret proto-oncogene): inhibitor; biochemical pActivity 6.74
- RIPK2 (receptor interacting serine/threonine kinase 2): inhibitor; biochemical pActivity 6.29
- RIPK3 (receptor interacting serine/threonine kinase 3): inhibitor; biochemical pActivity 6.24
- SIK2 (salt inducible kinase 2): inhibitor; biochemical pActivity 5.8
- SIK3 (SIK family kinase 3): inhibitor; biochemical pActivity 5.82
- SRC (SRC proto-oncogene, non-receptor tyrosine kinase): inhibitor; biochemical pActivity 6.44
- TESK1 (testis associated actin remodelling kinase 1): inhibitor; biochemical pActivity 6.88
- TNK1 (tyrosine kinase non receptor 1): inhibitor; biochemical pActivity 6.98
- TNK2 (tyrosine kinase non receptor 2): inhibitor; biochemical pActivity 6.25
- YES1 (YES proto-oncogene 1, Src family tyrosine kinase): inhibitor; biochemical pActivity 6.69
